Gene list: chromatin maintenance (GO:0070827)
Species: Danio rerio
Database: FishEnrichr library GO Biological Process GeneRIF Predicted zscore
Set type: genes predicted for the term from their co-expression with genes already linked to it

Genes (109):
- cdx4 (caudal type homeobox 4)
- tor1 (torsin family 1)
- mespba (mesoderm posterior ba)
- smad5 (SMAD family member 5)
- piwil2 (piwi-like RNA-mediated gene silencing 2)
- cdc25b (cell division cycle 25B)
- cyp11a1.1 (cytochrome P450 family 11 subfamily A member 1, tandem duplicate 1)
- jmjd6 (jumonji domain containing 6, arginine demethylase and lysine hydroxylase)
- top2a (DNA topoisomerase II alpha)
- dhfr (dihydrofolate reductase)
- sass6 (SAS-6 centriolar assembly protein)
- ruvbl1 (RuvB-like AAA ATPase 1)
- cdk2 (cyclin dependent kinase 2)
- gspt1l (G1 to S phase transition 1, like)
- snai1a (snail family zinc finger 1a)
- tnpo2a (transportin 2a)
- cdt1 (chromatin licensing and DNA replication factor 1)
- caprin2 (caprin family member 2)
- wnt8a (wingless-type MMTV integration site family, member 8a)
- aurkb (aurora kinase B)
- uhrf1 (ubiquitin-like with PHD and ring finger domains 1)
- sae1 (SUMO1 activating enzyme subunit 1)
- aurka (aurora kinase A)
- fbl (fibrillarin rRNA 2'-O-methyltransferase)
- epcam (epithelial cell adhesion molecule)
- vox (ventral homeobox)
- larp7 (La ribonucleoprotein 7, transcriptional regulator)
- utp25 (UTP25 small subunit processor component)
- cdh1 (cadherin 1, type 1, E-cadherin (epithelial))
- cenpw (centromere protein W)
- lnx2b (ligand of numb-protein X 2b)
- elavl2 (ELAV like RNA binding protein 2)
- ddx39ab (DExD-box helicase 39Ab)
- urb2 (URB2 ribosome biogenesis homolog)
- metap2b (methionyl aminopeptidase 2b)
- esco2 (establishment of sister chromatid cohesion N-acetyltransferase 2)
- snw1 (SNW domain containing 1)
- dkc1 (dyskerin pseudouridine synthase 1)
- rbpja (recombination signal binding protein for immunoglobulin kappa J region a)
- mid1ip1l (MID1 interacting protein 1, like)
- asz1 (ankyrin repeat, SAM and basic leucine zipper domain containing 1)
- irag2 (inositol 1,4,5-triphosphate receptor associated 2)
- avd (avidin)
- slc25a25a (solute carrier family 25 member 25a)
- her7 (hairy and enhancer of split related-7)
- chd7 (chromodomain helicase DNA binding protein 7)
- nusap1 (nucleolar and spindle associated protein 1)
- polr1d (RNA polymerase I and III subunit D)
- sox11b (SRY-box transcription factor 11b)
- anln (anillin, actin binding protein)
- bmb (brambleberry)
- hcfc1a (host cell factor C1a)
- dvl2 (dishevelled segment polarity protein 2)
- lmo7b (LIM domain 7b)
- ctcf (CCCTC-binding factor (zinc finger protein))
- kif11 (kinesin family member 11)
- nucleolin (nucleolin multifunctional protein)
- micall2a (mical-like 2a)
- ccnb1 (cyclin B1)
- ror2 (receptor tyrosine kinase-like orphan receptor 2)
- foxi1 (forkhead box i1)
- micall2b (mical-like 2b)
- sall4 (spalt-like transcription factor 4)
- rac1a (Rac family small GTPase 1a)
- ncaph (non-SMC condensin I complex, subunit H)
- ncapd2 (non-SMC condensin I complex, subunit D2)
- plk1 (polo-like kinase 1 (Drosophila))
- apela (apelin receptor early endogenous ligand)
- ccnd1 (cyclin D1)
- ctsba (cathepsin Ba)
- ahctf1 (AT-hook containing transcription factor 1)
- tmprss4a (transmembrane serine protease 4a)
- ca15b (carbonic anhydrase 15b)
- ttk (ttk protein kinase)
- desi2 (desumoylating isopeptidase 2)
- foxh1 (forkhead box H1)
- bmp15 (bone morphogenetic protein 15)
- pcna (proliferating cell nuclear antigen)
- ippk (inositol-pentakisphosphate 2-kinase)
- ninl (ninein-like)
- gdf3 (growth differentiation factor 3)
- cnp (2',3'-cyclic nucleotide 3' phosphodiesterase)
- gdf9 (growth differentiation factor 9)
- cnot8 (CCR4-NOT transcription complex, subunit 8)
- racgap1 (Rac GTPase activating protein 1)
- ccnb2 (cyclin B2)
- tbp (TATA box binding protein)
- unga (uracil DNA glycosylase a)
- prmt6 (protein arginine methyltransferase 6)
- brca2 (BRCA2 DNA repair associated)
- llgl1 (LLGL scribble cell polarity complex component 1)
- nanog (nanog homeobox)
- dtl (denticleless E3 ubiquitin protein ligase adapter)
- hdac1 (histone deacetylase 1)
- pak4 (p21 protein (Cdc42/Rac)-activated kinase 4)
- ezh2 (enhancer of zeste 2 polycomb repressive complex 2 subunit)
- pou5f3 (POU domain, class 5, transcription factor 3)
- ssrp1a (structure specific recognition protein 1a)
- mkks (MKKS centrosomal shuttling protein)
- rarab (retinoic acid receptor, alpha b)
- ccne1 (cyclin E1)
- mylipa (myosin regulatory light chain interacting protein a)
- snu13b (SNU13 homolog, small nuclear ribonucleoprotein b (U4/U6.U5))
- aspm (assembly factor for spindle microtubules)
- buc (bucky ball)
- sox19b (SRY-box transcription factor 19b)
- slc16a3b (solute carrier family 16 member 3b)
- elavl1a (ELAV like RNA binding protein 1a)
- hmmr (hyaluronan mediated motility receptor)
